microRNA set: negative regulation of interleukin-1 alpha production (GO:0032690)
Species: Homo sapiens
Database: miEAA, GO Annotations indirect mature

microRNAs (10):
hsa-miR-2681-3p hsa-miR-27b-3p hsa-miR-3688-3p hsa-miR-4292 hsa-miR-4308 hsa-miR-490-5p hsa-miR-5093 hsa-miR-605-5p hsa-miR-6791-5p hsa-miR-7152-3p
